GO term: folate reductase activity
Species: Sus scrofa
Database: Gene Ontology annotations
Description: Catalysis of the reaction: 7,8-dihydrofolate + NADP+ = folate + NADPH + H+.
Identifier: GO:0033560
Parent terms: is a oxidoreductase activity, acting on the CH-NH group of donors, NAD or NADP as acceptor
Aspect: molecular function
Evidence codes: IEA electronic annotation

Genes annotated directly (1):
- DHFR (dihydrofolate reductase): enables, IEA
